Organism: Mus musculus
Source: Gene Ontology annotations
Aspect: biological process
Evidence codes: IMP mutant phenotype

Genes annotated directly (2):
- Wnt7b (WNT family member 7B): acts upstream of or within, IMP (results in development of renal medullary interstitium) PMID:19060336; IMP (results in development of medullary renal tubule) PMID:19060336
- Ctnnb1 (catenin beta 1): acts upstream of or within, IMP (results in development of renal medullary interstitium) PMID:19060336; IMP (results in development of medullary renal tubule) PMID:19060336

GO term: renal outer medulla development
The process whose specific outcome is the progression of the renal outer medulla over time, from its formation to the mature structure. The renal outer medulla is the region of the kidney that lies between the renal cortex and the renal inner medulla.
Identifier: GO:0072054
Synonyms: outer renal medulla development
Parent terms: is a animal gross anatomical part developmental process; part of kidney development
